# MELAS syndrome

Organism: Caenorhabditis elegans
Source: Alliance of Genome Resources disease annotations
Evidence codes: IEA electronic annotation

A mitochondrial encephalomyopathy that is characterized by mitochondrial myopathy, encephalopathy, lactic acidosis, and stroke-like episodes, has symptom myalgia, motor weakness, headaches, seizures, and stroke-like episodes with acute hemiparesis and severe headaches, and develops_from mutation in mitochondrial genes including MT-TL1, which encodes tRNA proteins.

Associated genes (1):
- F45G2.9 (rRNA methyltransferase 2, mitochondrial): implicated via orthology, IEA based on MRM2 (Sce)

Identifier: DOID:3687
Synonyms: JUVENILE MYOPATHY, ENCEPHALOPATHY, LACTIC ACIDOSIS AND STROKE; MELAS; mitochondrial encephalomyopathy, lactic acidosis, and stroke-like episodes; Mitochondrial Myopathy, Encephalopathy, Lactic Acidosis, And Stroke-Like Episodes; mitochondrial myopathy-encephalopathy-lactic acidosis-stroke; mitochondrial myopathy, lactic acidosis, stroke-like episode
Parent terms: is a brain small vessel disease; is a syndrome; is a mitochondrial encephalomyopathy; is a Metabolic Brain Diseases, Inborn
